Organism: Caenorhabditis elegans
Source: Gene Ontology annotations
Aspect: molecular function
Evidence codes: IBA biological aspect of ancestor; IEA electronic annotation

Genes annotated directly (1):
- F08F8.7: enables, IEA; IBA

GO term: D-ribulose-phosphate 3-epimerase activity
Catalysis of the reaction: D-ribulose 5-phosphate = D-xylulose 5-phosphate.
Identifier: GO:0004750
Parent terms: is a racemase and epimerase activity, acting on carbohydrates and derivatives
